Phenotype: resistance to chemicals: increased (zinc dichloride)
Species: Saccharomyces cerevisiae S288C
Database: Saccharomyces Genome Database phenotype annotations
Parent terms: is a resistance to chemicals: increased

Genes whose perturbation gives this phenotype (2):
- AIM22 (putative lipoate--protein ligase): null, large-scale survey PMID:10407277
- SPO21 (Spo21p): null, large-scale survey PMID:10407277
